Organism: Homo sapiens
Source: Enrichr library Rummagene signatures
Set type: gene sets mined from supplementary tables of open-access papers
Resource: https://rummagene.com/

Labelled down (11):
MMP1, RPL26L1, SYT6, TCF7L1, TMEM119, PGRMC2, FANCB, STK26, RPL26, TACC3, POLR2D

Gene list: PMC3145766-pone.0022856.s007.xlsx-Down-reg-overrep-bp-BINGO-Unnamed 150
Study: PMC3145766
